Set: guanylyltransferase activity
Species: Homo sapiens
Database: Harmonizome dataset GO Molecular Function Annotations 2025
Description: Catalysis of the transfer of a guanylyl group to an acceptor. (Gene Ontology, GO_0070568)
Link: http://amigo.geneontology.org/amigo/term/GO:0070568
Set type: molecular function
Association: gene-molecular function associations from curated gene annotations
Measurement: association by literature curation

Genes (7):
- GMPPB (GDP-mannose pyrophosphorylase B)
- FPGT (fucose-1-phosphate guanylyltransferase)
- GMPPA (GDP-mannose pyrophosphorylase A)
- TENT4A (terminal nucleotidyltransferase 4A)
- TENT4B (terminal nucleotidyltransferase 4B)
- RNGTT (RNA guanylyltransferase and 5'-phosphatase)
- GDPGP1 (GDP-D-glucose phosphorylase 1)
